Neural Stem cell:Hippocampus
Homo sapiens, Enrichr library CellMarker Augmented 2021

Set type: marker genes of a cell type
Resource: http://biocc.hrbmu.edu.cn/CellMarker/

Genes (99):
- ANP32E (acidic nuclear phosphoprotein 32 family member E)
- ARHGAP11A (Rho GTPase activating protein 11A)
- ASF1B (anti-silencing function 1B histone chaperone)
- AURKB (aurora kinase B)
- BIRC5 (baculoviral IAP repeat containing 5)
- BLM (BLM RecQ like helicase)
- BORA (BORA aurora kinase A activator)
- BUB1 (BUB1 mitotic checkpoint serine/threonine kinase)
- BUB1B (BUB1 mitotic checkpoint serine/threonine kinase B)
- CCNA2 (cyclin A2)
- CCNB2 (cyclin B2)
- CDC25C (cell division cycle 25C)
- CDC45 (cell division cycle 45)
- CDCA5 (cell division cycle associated 5)
- CDCA7 (cell division cycle associated 7)
- CDCA8 (cell division cycle associated 8)
- CDK1 (cyclin dependent kinase 1)
- CDKN3 (cyclin dependent kinase inhibitor 3)
- CENPA (centromere protein A)
- CENPH (centromere protein H)
- CENPK (centromere protein K)
- CENPU (centromere protein U)
- CHEK1 (checkpoint kinase 1)
- CKAP2 (cytoskeleton associated protein 2)
- CKAP2L (cytoskeleton associated protein 2L)
- CKS2 (CDC28 protein kinase regulatory subunit 2)
- CLSPN (claspin)
- DBF4 (DBF4-CDC7 kinase regulatory subunit)
- DEPDC1B (DEP domain containing 1B)
- DLGAP5 (DLG associated protein 5)
- DTL (denticleless E3 ubiquitin protein ligase adapter)
- EXO1 (exonuclease 1)
- EXOSC9 (exosome component 9)
- EZH2 (enhancer of zeste 2 polycomb repressive complex 2 subunit)
- FANCD2 (FA complementation group D2)
- FANCI (FA complementation group I)
- FBXO5 (F-box protein 5)
- GINS2 (GINS complex subunit 2)
- GTSE1 (G2 and S-phase expressed 1)
- HAUS1 (HAUS augmin like complex subunit 1)
- HJURP (Holliday junction recognition protein)
- HMGB1 (high mobility group box 1)
- HMGB2 (high mobility group box 2)
- HMGN2 (high mobility group nucleosomal binding domain 2)
- HMMR (hyaluronan mediated motility receptor)
- HNRNPA1 (heterogeneous nuclear ribonucleoprotein A1)
- KIF11 (kinesin family member 11)
- KIF15 (kinesin family member 15)
- KIF18A (kinesin family member 18A)
- KIF22 (kinesin family member 22)
- KIF2C (kinesin family member 2C)
- KIFC1 (kinesin family member C1)
- LMNB1 (lamin B1)
- MAD2L1 (mitotic arrest deficient 2 like 1)
- MCM10 (minichromosome maintenance 10 replication initiation factor)
- MCM2 (minichromosome maintenance complex component 2)
- MCM3 (minichromosome maintenance complex component 3)
- MCM5 (minichromosome maintenance complex component 5)
- MCM6 (minichromosome maintenance complex component 6)
- MCM7 (minichromosome maintenance complex component 7)
- MIS18A (MIS18 kinetochore protein A)
- MND1 (meiotic nuclear divisions 1)
- MTFR2 (mitochondrial fission regulator 2)
- MYBL2 (MYB proto-oncogene like 2)
- NASP (nuclear autoantigenic sperm protein)
- NCAPG (non-SMC condensin I complex subunit G)
- NCAPG2 (non-SMC condensin II complex subunit G2)
- NCAPH (non-SMC condensin I complex subunit H)
- NDC80 (NDC80 kinetochore complex component)
- NEK2 (NIMA related kinase 2)
- NUF2 (NUF2 component of NDC80 kinetochore complex)
- NUSAP1 (nucleolar and spindle associated protein 1)
- OIP5 (Opa interacting protein 5)
- ORC1 (origin recognition complex subunit 1)
- PCNA (proliferating cell nuclear antigen)
- PLK4 (polo like kinase 4)
- PRC1 (protein regulator of cytokinesis 1)
- PRIM1 (DNA primase subunit 1)
- PTTG1 (PTTG1 regulator of sister chromatid separation, securin)
- RAD51 (RAD51 recombinase)
- RAD51AP1 (RAD51 associated protein 1)
- RFC3 (replication factor C subunit 3)
- RFC4 (replication factor C subunit 4)
- RFC5 (replication factor C subunit 5)
- RNASEH2A (ribonuclease H2 subunit A)
- RRM2 (ribonucleotide reductase regulatory subunit M2)
- SGO1 (shugoshin 1)
- SKA3 (spindle and kinetochore associated complex subunit 3)
- SMC4 (structural maintenance of chromosomes 4)
- TACC3 (transforming acidic coiled-coil containing protein 3)
- TMPO (thymopoietin)
- TOP2A (DNA topoisomerase II alpha)
- TROAP (trophinin associated protein)
- TTK (TTK protein kinase)
- TYMS (thymidylate synthetase)
- USP1 (ubiquitin specific peptidase 1)
- VRK1 (VRK serine/threonine kinase 1)
- WDR76 (WD repeat domain 76)
- ZWINT (ZW10 interacting kinetochore protein)
